Gene set: PMC7300082-41598 2020 66556 MOESM11 ESM.xlsx-Supplementary Table 10-MAFF MAFF
Species: Homo sapiens
Database: Enrichr library Rummagene transcription factors
Study: PMC7300082
Set type: gene sets mined from supplementary tables of open-access papers
Resource: https://rummagene.com/

Genes (55):
ADGRA2, ALAS1, ALDH3A1, AP3S1, ASNS, AVP, CCND2, CDH1, CDX4, CFI, CLCA1, CRH, CTSS, DDB2, DDIT3, DECR1, EDN1, EIF3D, ETFB, FADS1, FZD5, GCK, GRPEL1, GYPC, H2AZ1,
HSPB8, IFNG, IL13RA1, IL1B, IL2RB, IRF9, ITGB2, KIF11, LDHA, MAP2K3, MAST3, MXI1, MYB, MYOM1, NKD1, NNT, PREX1, PRM2, PTPRM, RETSAT, RSAD2, SERPINE1, SLC27A5, SLIT1, SRM,
THY1, TM7SF2, TXN, VCAN, ZMAT3
